Organism: Homo sapiens
Source: Harmonizome dataset TargetScan Predicted Nonconserved microRNA Targets
Set type: microRNA
Association: target gene-microRNA associations predicted using nonconserved miRNA seed sequences
Measurement: association by computational motif search

Genes (693):
PLAC8, CEP76, BEND7, TUBGCP3, TENT5D, SACK1D, ZCWPW2, IQCE, FAM171B, HSPH1, KCNK1, NUF2, SDHAF3, DCAF8L1, CD1D, RCBTB1, PI4K2B, ZFP42, MCM9, DYNLT3, TMF1, RNF207, PHKB, PLN, DMGDH,
HACD1, DISC1, WBP4, ING3, MCEE, ALKAL1, PLPP5, MCIDAS, OMD, CUL5, CASP10, DDHD2, MAPK1, PSMC3IP, SLCO1B1, MAPK9, TOM1L1, BRPF1, SPRY4, GDAP2, PCDHB12, TC2N, ARAP2, GALNS, GADD45A,
LCMT2, PRPF39, CEP83, HOXA9, UQCC3, GLOD4, NUDT21, ENY2, ARMCX3, DCAF13, ZNF492, B3GNT5, LZTFL1, SNX16, CLDN16, MAGEB4, SPAG1, NEK4, GBP1, PRKACB, CDC42EP3, NUP107, DAZL, SYT15, NF1,
MAPKAP1, BMX, BCL10, GHITM, CH25H, B2M, TWIST1, POC1B, CCDC39, SNX10, DZIP3, FAT1, GLDN, TPRG1, AKR7A3, RGS13, KLRD1, R3HDML, UTP14C, KLHDC10, AGTR1, TMPRSS11A, IRAK3, ARGFX, ZBED5,
DPYD, RANBP3L, ZNF367, RNLS, SPIRE1, TBCK, OCLM, NSL1, ATP11B, BNIPL, MMP1, PSMC2, MFSD1, CCDC148, CHMP2B, TAF7L, ASF1B, SAMD9, KRTAP4-8, PCLO, ITPRID1, POLR1D, ZIC3, ZNF75D, DOCK7,
TRAK1, MEAK7, ARL13A, CRPPA, ANKRD44, ADAM17, NET1, KRTAP4-11, ZNF528, ACTR2, NUCKS1, NAMPT, POGLUT3, ZCCHC10, MRC1, EIF3A, ZNF181, ZNF569, SCYL2, FKBP3, TAF5, THBS2, FAM9B, KIN, VPS13B,
AGAP7P, ZNF451, GNPNAT1, MYO1H, ARPP21, DDO, ZBED11, FDX1, PKP2, GNAS, FAM9A, GAS1, ICE2, ZMAT1, CLHC1, SEPTIN7, CNTLN, MID2, CYP2C8, FAM135A, PRMT2, AGAP4, CENPK, ETS1, SHOC2,
AGAP5, DNAJC10, AGAP6, SELENOT, GALNT12, ASB3, RCC1, CLK4, ASCC3, TTC32, GLCE, TTPA, TESMIN, RANBP9, RBM12B, RALA, TMEM74, RBM7, SEMA3D, USO1, ZNF610, MRPL35, VPS54, EZH2, BOLA3,
MMP8, TWF1, BTF3L4, MSTO1, RAP2B, PARP1, FAM199X, TMEM14B, FUBP3, SFTA3, EFCAB5, ZNF605, PANK1, UBAC2, CHUK, TGS1, MTREX, ZNF226, SETBP1, COL9A1, GOLGA6C, AKR7L, COMT, TXNDC5, RAB3GAP2,
ATXN3L, RPAP3, TAP2, PHC3, RMI2, RAB1A, FLJ44635, AGAP11, APOBEC1, AVIL, PCDHA3, RGS21, PCDHA10, PCDHA11, HBS1L, PCDH10, SLC30A7, PCDHA12, SERPINB2, IL17A, PCDHA13, APOBEC3B, PCDHA5, SLC35F5, NEUROD1,
MED4, PCDHGA11, PCDHA7, PCDHA1, PCDHA6, SENP5, PCDHA2, GLRB, EBNA1BP2, DPY19L4, ECT2L, PCDHA4, AFDN, TSPAN12, ACADM, SIKE1, LOC100533997, MIS18BP1, ASB4, PRKDC, C2CD5, ID1, EVI2A, ZNF211, UFM1,
TECRL, MAGEA5P, B4GALT6, DCAF10, PCDHA9, ZCCHC2, PCDHB7, APOBEC3A, PCDHAC1, SLC41A1, GREB1, CCDC179, PCDHAC2, CLEC12B, LIG4, PCDHA8, MACIR, LIN54, USP9X, STX2, LCA5, SLC44A1, TRDN, CLIP1, SLCO4C1,
COX18, NAIP, MTM1, SHOC1, SERPINB4, FNDC3A, TNFRSF9, CDKN2A, SLK, C9orf85, FBXO30, ACAD11, MIOS, TLL1, ZNF800, PLET1, ATP6V0C, ZNF287, ANP32E, MATR3, LEPROT, FBXO28, PREPL, RIOX2, ACOXL,
ANAPC16, DYNC1LI1, CCDC68, AMIGO1, LRRTM2, SLC61A1, ZNF81, TGM2, CFLAR, ZDHHC13, RBMX, ATP6AP2, GAS2, ITGBL1, FRYL, LRAT, CCDC122, VAMP7, THSD7A, GATM, GLO1, VPS35, ANGPTL3, CD200R1, MAGEA4,
EGF, CCDC126, EPS8, ABITRAM, CD164, TTLL7, OLFM3, PSIP1, MDFIC, NAA16, MARCHF6, LILRB2, NDUFS1, THAP10, IYD, MAGEB2, RLIG1, LCORL, MAGEB1, PCLAF, PHYHIPL, PCTP, PRRC2C, MARS2, SPA17,
GPHRA, GPHRB, CMAS, G6PC2, RBM47, VAV2, FAM114A1, CFAP97, PTAR1, QNG1, HNRNPDL, NOB1, ITPRID2, KDM4C, BAG4, CDKL2, UFD1, TRUB1, SKAP2, EXOC5, PCNP, PRKAR2B, BCKDHB, RASGRF2, SHE,
TNNI3K, RAPH1, CD55, LRP11, UTP15, TCHH, NEGR1, FPGT-TNNI3K, SMARCAD1, FZD6, ESCO1, XG, PLOD2, GLRX, TMPRSS15, SC5D, FARP1, THAP2, PLEKHA5, OTC, ACTC1, VNN1, ERCC6, HSPA9, PHF20L1,
LRRC8D, PGAP4, CIP2A, F5, IL33, GCA, KLRG1, VCAM1, ICA1L, AMBN, AGAP1, TMEM230, NFIL3, TRIP13, EDAR, BCL11A, METTL21A, ZNF184, C8orf34, NAALAD2, ANXA13, TAFA3, CEP170, TMCO1, HOXB9,
PDE1A, LEAP2, PTGFR, ACER2, BTBD3, HJURP, MBD5, CCDC15, DTHD1, GSTCD, WIF1, PDE11A, IRF8, RNF11, MTUS2, TMSB4Y, FAM111A, SIX1, MOSPD2, BBS5, PIGG, ASXL1, ITCH, MUC13, VPS37A,
TFDP1, PALS1, CYP4V2, CENPN, LRIG1, SGPP1, KMO, CDO1, SOCS6, TMX1, NLRP9, NFXL1, SMG1, MID1, MCMDC2, TFDP3, EPHX2, ZNF239, KLHL23, PRR27, RTL8B, USP30, MFSD8, C5orf63, KIAA1549,
PHOSPHO2-KLHL23, MZT1, OR9Q1, GSR, ZMYND11, RNF38, UGT2A2, GOSR2, DERL1, UGT2A1, PRKAR2A, SERBP1, NAPB, TBC1D5, TNFSF4, ZNF302, DIAPH2, DNAAF5, CCDC82, MED8, PPP3CA, GALR1, STAT3, BMP2, SLC25A27,
NT5C1B, TRMT5, HTR1F, OTULINL, MTMR7, SH3BP5, DORIP1, TSPAN2, SEMA6D, TEP1, TAF1A, LY75, ZNF776, SCML1, GCH1, IQGAP2, SLC27A2, BDP1, ANGPT1, PEG10, HLCS, SLC16A2, LAMP3, PCDH17, CHSY1,
GJB2, LMOD3, KATNAL1, EPYC, SCP2, ACSL3, TRIM38, C1QL3, FKBP5, RTTN, KAT6A, ERAP1, DLX4, NUP160, NT5C2, FCRL5, CNKSR3, ITM2B, NIPAL1, HSD17B6, KLHL24, KIF23, MAPK14, DBT, CBR4,
RUFY3, TP53INP1, PRKG2, RAB39A, TFB2M, CYP27B1, ZNF555, NEDD1, ZNF322, WNK3, P2RY6, C8orf33, PPA2, PHACTR2, GHSR, ENTHD1, FBXO45, ARF4, MYLK3, ENPEP, ASXL3, SLC22A2, SKA2, FGF13, FAM107B,
NDFIP2, ATP10D, AEBP2, PPP1R17, KBTBD8, SFT2D3, ADNP2, OTOR, VNN2, EHF, HEATR5A, KDM1B, AP2A2, ANO5, MRPL42, SYNPO2, LANCL1, ARFIP1, TES, SEC24D, TPM1, CCDC144A, FGD5, ZSCAN25, SLC39A6,
ROBO1, SLC25A40, CCSER1, ZNF713, ADK, CASP8, OSBPL1A, CLTC, LIN28B, CATSPERT, OOSP2, RPS6KC1, PPM1L, TENT4B, CLIP4, EXOC6, RHOU, CYP24A1, HOMER1, PKIB, CC2D1B, UCKL1, HACE1, USP14, TRIM60,
GORAB, AZIN1, FLRT3, ARB2A, RGS5, ADCY8, LPAR3, CADM1, ERH, HNMT, IMPDH2, SLC19A4P, OSBPL8, SRP72, PLA2G4D, FAM174B, CAND2, PRNP, MYC, RPEL1, HACD3, POGLUT2, LONP2, NCAPD3, DTNBP1,
C21orf91, EDIL3, HLTF, ATOSB, YRDC, NOL4, TMEM209, KLHL42, RIMS2, ADH1B, MFAP5, CACTIN, ARSB, SLC39A8, SLC36A3, PLAT, BRMS1L, TFCP2

Set: hsa-miR-4799-5p
Link: http://www.targetscan.org/cgi-bin/targetscan/vert_70/targetscan.cgi?mirg=hsa-miR-4799-5p
